UCUAGAG
Homo sapiens, miEAA, miRBase Seed family mature

microRNAs (10):
hsa-miR-518d-5p hsa-miR-518e-5p hsa-miR-518f-5p hsa-miR-519a-5p hsa-miR-519b-5p hsa-miR-519c-5p hsa-miR-520c-5p hsa-miR-522-5p hsa-miR-523-5p hsa-miR-526a-5p
